# Reed syndrome

Organism: Homo sapiens
Source: Enrichr library Rare Diseases AutoRIF ARCHS4 Predictions
Set type: genes associated with a disease
Resource: https://amp.pharm.mssm.edu/geneshot/

Genes (200):
CYBA CD40 LRP10 THEMIS2 PSAP STAT6 SLC15A3 TMEM127 NUCB1 CTDSP1 SIGLEC9 XAB2 ARHGAP45 PIM3 SH3BP1 EFHD2 TMBIM1 DHX58 SRC TICAM1 SIGLEC1 NLRC5 AP5B1 PILRA FBRS
PPM1M MYO1G MOB3C MOGS SPI1 LAP3 ZDHHC5 EHD1 KLF13 TLN1 UPF1 CD68 ANXA11 SBNO2 ZNF710 HLA-A ADAM8 ITGAX CAPZB ZC3H12A TYK2 WDR81 IL10RA IL4R CD4
FERMT3 TGFB1 RAPGEF1 CTSZ TMEM259 WAS LYN PACSIN2 LILRB2 GBP2 LCP1 KHNYN LILRB4 GMIP EML3 HLA-B RASSF5 IRF5 EHBP1L1 GPSM3 MAN2B1 PPP1R18 ABCD1 LAMP1 VASP
NADK GRK2 PIK3AP1 DENND4B PTK2B NCF2 PIK3R5 AP5Z1 OGFR TRIM25 ISY1-RAB43 CEBPB TOM1 MAPKAPK2 GAK TFE3 TCIRG1 PLEKHO2 AMPD3 SLC38A10 BCL3 TLR2 TNFAIP2 PPP6R1 LILRB3
PLEKHM2 NCF1 TSPAN33 IFNGR2 SDF4 RELB PNPLA6 HCK SMAP2 DNM2 TNFRSF14 SIPA1 GAA RPS6KA1 GRINA OAS2 IRF7 PARP12 RAB35 CYTH1 GNAI2 TAP1 CH507-9B2.1 IKBKG NFKB2
ICAM1 TRAF1 CTSH RHOG ACSL1 WDR1 CHMP4B CCR1 CMTR1 NFKB1 MGAT1 TGOLN2 MVP ANAPC2 RIN3 STAT5A SQOR GRAMD1A ATF5 RNF19B LGALS9 LSP1 HLA-DRB1 CSK ARHGAP30
TYMP ARHGEF2 TRAPPC14 HELZ2 SUN2 RXRA OSCAR EMILIN2 HCLS1 TBC1D2B LAPTM5 ARHGAP4 ARHGAP27 TEP1 STK40 SECTM1 CYTH4 ARRB2 NPL TNIP1 LITAF PTPN6 TNFRSF1B SEPTIN9 STX11
PARP10 PLEKHO1 GRN STXBP2 RAB5C ARAP1 ELF4 LILRB1 UNC93B1 USF2 PRKCD TFEB PTPN1 ELL CCR5 FMNL1 ADORA2A FCGRT NINJ1 CLCN7 SIRPA MYO9B NFKBIE FURIN NCF1C
